protein urmylation
Mus musculus, Gene Ontology annotations

Covalent attachment of the ubiquitin-like protein URM1 to another protein.

Identifier: GO:0032447
Parent terms: is a protein modification by small protein conjugation
Aspect: biological process
Evidence codes: IBA biological aspect of ancestor; IEA electronic annotation

Genes annotated directly (4):
- Ctu2 (cytosolic thiouridylase subunit 2): involved in, IEA
- Urm1 (ubiquitin related modifier 1): involved in, IBA; IEA
- Ctu1 (cytosolic thiouridylase subunit 1): involved in, IEA
- Mocs3 (molybdenum cofactor synthesis 3): involved in, IBA
